# neonatal respiratory failure

Organism: Danio rerio
Source: Alliance of Genome Resources disease annotations
Evidence codes: IEA electronic annotation

A respiratory failure that is characterized by inadequate gas exchange by the respiratory system in neonates.

Associated genes (2):
- abca3b (ATP binding cassette subfamily A member 3b): implicated via orthology, IEA based on ABCA3 (Hsa)
- ralgapa1 (Ral GTPase activating protein catalytic subunit alpha 1): implicated via orthology, IEA based on RALGAPA1 (Hsa)

Further genes annotated to more specific terms (7):
- gls2a (glutaminase 2a (liver, mitochondrial))
- glsa (glutaminase a)
- glsl (glutaminase like)
- glsb (glutaminase b)
- gls2b (glutaminase 2b (liver, mitochondrial))
- tnnc2.2 (troponin C2, fast skeletal type, tandem duplicate 2)
- tnnc2.1 (troponin C2, fast skeletal type, tandem duplicate 1)

Identifier: DOID:11161
Synonyms: respiratory failure of newborn
Parent terms: is a respiratory failure
Child terms with annotated genes: congenital myopathy 15 (2); developmental and epileptic encephalopathy 71 (5)
